Organism: Arabidopsis thaliana
Source: Gene Ontology annotations
Aspect: biological process
Evidence codes: IBA biological aspect of ancestor; IEA electronic annotation

Genes annotated directly (1):
- AT1G22660 (Polynucleotide adenylyltransferase family protein): involved in, IBA; IEA

Genes annotated directly: involved in, IEA (4):
AT2G17580 AT1G28090 AT5G23690 AT3G48830

GO term: tRNA 3'-terminal CCA addition
Post-transcriptional addition of the terminal 3' CCA sequence to a tRNA which does not encode this sequence within the primary transcript. CCA addition proceeds by the sequential addition of CTP, CTP, and then ATP to the 3' end of the tRNA, yielding a diphosphate with each nucleotide addition.
Identifier: GO:0001680
Parent terms: is a tRNA 3'-end processing
